Gene list: sequence-specific mRNA binding
Species: Homo sapiens
Database: Harmonizome dataset GO Molecular Function Annotations 2023
Link: http://amigo.geneontology.org/amigo/term/GO:1990825
Set type: molecular function
Association: gene-molecular function associations from curated gene annotations
Measurement: association by literature curation

Genes (12):
DHFR DHX9 ETF1 FMR1 LARP6 LIN28A NOVA1 NOVA2 RBM24 SHFL SSB TYMS
